Organism: Drosophila melanogaster
Source: FlyEnrichr library GO Biological Process GeneRIF Predicted zscore
Set type: genes predicted for the term from their co-expression with genes already linked to it

Genes (43):
shot wit Mbs PGRP-LC Hcs Prestin Tango1 Mctp Tg Lpin Amph PAPLA1 CLIP-190 Sec16 Sesn ACC Lrrk eas scrib Mical Lk6 Als2 Vha44 mxt Dys
Vha55 wdp Dif Hnf4 anchor Rbcn-3A bchs bun Pkn LpR1 Nf1 Rim2 Itpr Lgr1 Wdr62 rut par-1 Acsl

Set: chloride ion homeostasis (GO:0055064)
